Gene list: middle ear
Species: Homo sapiens
Database: Harmonizome dataset TISSUES Text-mining Tissue Protein Expression Evidence Scores
Description: The cavity in the temporal bone comprising the cavitas tympani, adnexa mastoidea, and tuba auditiva. (BRENDA Tissue and Enzyme Source Ontology, BTO_0002099)
Set type: tissue
Association: protein-tissue associations from automated text-mining of biomedical literature
Measurement: association by text-mining

Genes (280):
A1BG, MUC5B, FBXO11, PATE1, CD79A, HTRA3, COCH, TUBE1, LYZ, NOTCH1, IL1B, MUC19, EYA1, PDZD11, TNF, HOXA2, EYA4, MUC2, MUC20, ALB, TSHZ1, TRIM71, TCOF1, PDSS1, SLC25A21,
CRLF1, MUC17, MCAT, CXCL8, MUC15, TLR2, GALNT14, MUC4, ECI1, C1QA, DEFB123, MUC13, GJB2, PLS1, KRT10, RPL38, PPBPP1, DEFB4A, PPP2R2D, CAPN14, RNASE3, MUC12, S100A7A, DEFB1, PGRMC1,
CLEC3A, TCERG1L, ENO2, CLEC2B, CLEC10A, DYNC2LI1, RPS19, POU3F4, MS4A2, LTF, TLR4, MUC1, KRT16, TAC1, IL1A, PRTN3, MUC7, SERPINA1, EFS, MSX1, IL6, SLITRK6, PPY, MUC16, COL11A2,
SPRR1B, TBX1, ICAM1, PDE6G, CHGA, PTGDS, TRIM37, COL11A2P1, ALPG, ALPL, ALPP, CKAP2, HINT1, CTSB, AMBP, FGF3, CA10, DEFB103B, SOD2, HAS1, PLG, MUC6, PSMA3, GOSR2, CALCA,
SRRM2, BMP8A, ACP3, ACOD1, SCNN1A, TF, HMX3, EGFR, AMER1, SYP, GTSE1, DPP7, KNG1, GDF6, MYD88, DYNC1LI1, MIB1, ROR2, SERPINB4, UBE2V2, OXGR1, TGIF1, SELL, HOXA1, TLR5,
CYLD, CFP, NEUROD1, PPP2R2A, MPP3, MNX1, BPI, KRT14, SPAG6, KRT6B, ELP1, FN1, P3H1, PAK3, GLA, PRKAG3, CD68, TNFRSF11B, AQP5, CMA1, MGP, KRT4, KRT13, ANKH, MCAM,
PDCD4, EREG, BMP4, NFKB1, LAP3, SH3PXD2B, FLG, MYO7A, PCNA, TSPO, NF2, MIF, CD4, TLR9, BCAN, SMCP, TP53, PTGDR2, BMP10, ID1, CASP14, UBR1, C5AR1, KRT5, HSPA4,
ATOH1, PAX2, MPO, BMP2, IVL, HAND2, FAM120A, KRT84, FGF7, MAP3K13, PCP2, AQP1, MMP3, CTSS, NOD2, FOXI1, SIX1, SZRD1, GPX5, MCPH1, KIR2DL3, NOD1, GPX4, CDH19, MIR21,
BSND, AQP4, CMAS, CFHR1, GPX1, PREP, KIF1B, MMP25, TFAP2A, ERAS, GDF7, NR2F6, UBIAD1, BTC, MAP2K3, MMP9, MAN2B1, ALX4, NID2, POLB, B3GAT1, KIR2DL1, TNC, CARD9, ATP1A4,
NFKBIA, TAMALIN, DLX5, PPAN-P2RY11, P2RY11, LGALS7B, DFFB, DDN, CD19, KRTAP1-3, REXO1L1P, FABP9, CCL4, JUN, BMP8B, KRTAP1-1, FZD6, NOX3, C3, TWIST1, COL11A1, PDLIM7, DNASE1, MDH2, HEXB,
PGLS, ITGA2, CTNS, LGALS8, TPRG1L, MDH1, SNRNP40, THRA, SERPINB3, FGFR2, PTEN, KRT1, SLPI, HEXA, BMP6, GAPDH, TNS1, ANXA2, AREG, ERBB4, HMGA2, MKI67, F8, TNFSF11, MMP8,
CTSK, CTSL, STAT3, HBEGF, ERBB3
